Organism: Homo sapiens
Source: Harmonizome dataset PFOCR Pathway Figure Associations 2024
Set type: pathway
Association: protein-pathway associations extracted from figures in published literature
Measurement: association by literature curation

Genes (10):
- CDC42 (cell division cycle 42)
- CDH1 (cadherin 1)
- F11 (coagulation factor XI)
- LIMK1 (LIM domain kinase 1)
- LIMK2 (LIM domain kinase 2)
- RAC1 (Rac family small GTPase 1)
- RHOA (ras homolog family member A)
- ROCK1 (Rho associated coiled-coil containing protein kinase 1)
- ROCK2 (Rho associated coiled-coil containing protein kinase 2)
- SRC (SRC proto-oncogene, non-receptor tyrosine kinase)

Gene list: PMC3229036__F2
Subversion of the actin cytoskeleton during viral infection (Pathway Figure Optical Character Recognition, )
Study: PMC3229036
Link: https://pfocr.wikipathways.org/figures/PMC3229036__F2.html
